Gene list: X-linked centronuclear myopathy
Species: Homo sapiens
Database: Enrichr library DisGeNET
Set type: genes associated with a disease
Resource: https://www.disgenet.org

Genes (23):
ACHE ACTA1 ATP2B3 BIN1 CCDC78 DES DNM2 MBNL1 MTM1 MTMR12 MTMR14 MTMR2 MYF6 MYH7 NEFL ORAI1 RYR1 SELENON SPEG STIM1 TPM2 TPM3 VIM
